Organism: Mus musculus
Source: TFLink, small- and large-scale evidence (part 2 of 5)

Targets, continued:
Plod3, Slc4a7, Tctn1, Ift54, Tanc1, Igdcc3, Ppp1r16b, Plxna1, Stat5b, Skp1, T, Rab8b, Prpf4b, Wdr5b, Egr2, Fdxr, Dennd5b, Bnip2, Vgf, Cmtm3, Rhoq, Trim55, Dtwd2, Myocos, Kif14,
Selenbp2, Glis1, Lrrc45, Col6a2, Nars2, Lman2l, I0C0044D17Rik, Pcbd2, Dbr1, Rab5c, Irx2, Mrgpra9, Prdx5, Rin3, Ddt, Npepl1, Zfp661, Wdr18, Cox11, Tmem38b, Aloxe3, Large2, Rpl21, Ube2v2, Eif6,
Myadm, Syt6, Ptchd3, Eif2s3y, Slit2, Ap5z1, Timm21, Chek2, Zyg11a, Arl10, Hcst, Ciao1, Zfp455, Adhfe1, Skic3, Eef1akmt2, Dedd, Il12a, Ctns, Slc67a2, Mup5, Ergic2, Fbxl4, Trim12c, Vangl2,
Cltb, Otos, Cmtr1, Tatdn1, Pax7, Taf5, Or6b3, Lgr5, Abi3, Eps8l2, Tspan15, Tmem221, Rnd1, Capn2, Ece1, Ercc6l2, Kbtbd4, Clnk, Lzts3, Lpgat1, Casr, Vpreb1a, Anks3, Bbip1, Gcn1,
Slc6a2, Klhl22, Usp6nl, Cldn7, Entrep1, Mrpl19, Akap6, Lonp2, Aimp2, Zfp560, Rsad1, Tekt1, Plin3, Pax9, Tmod4, Dusp15, Acads, Gng2, 3110001I22Rik, Smim10l2a, Adam22, Fzd10, Nfatc4, Zbtb1, Thoc2l,
Rab42, Cd9, Sh3bp4, Ube3a, Lrrc58, Traj45, H2-M5, Nap1l2, Sncaip, Rab40c, Pnma3, Mpc2, Rabepk, Ccdc33, Hsf1, Plcb1, Cbln2, Pank3, Slc4a4, Sox11, Zfp109, Igf2, Parp4, Wls, Slc37a4,
Polr2j, Zfp341, Slc22a3, Coxfa4l3, Cd151, Serpinb6a, Pik3ca, Fbxo43, Nxnl2, Cds1, Qrfp, Tmed9, Acsf2, Dcps, Aldh1b1, Bmi1, Nt5c2, Tnrc6a, Cbll1, Kcnn2, Rbfox2, Calm4, Spata33, Rgs18, Cyfip2,
BC016579, Zfp821, Fbxo25, Zfp456, Arpp21, Ube2b, Stk4, Tmem231, Psmb1, Eid2, Card19, Myl12a, Tgm3, Plekhg1, Cdk16, Abcd1, Slc4a11, Nelfe, Drg2, Smarcd3, Pcmt1, Ciao2a, Septin4, Fpgt, Hnrnpul2,
Canx, Stab1, Ltbp4, Ntan1, Hpgd, Net1, Thsd4, Rbp4, Pias1, Mfap3l, Irx3, Gjb1, Ppp4c, Tcf25, Asgr1, Hmbox1, Fnta, St8sia4, Def6, Jakmip1, Sec22a, Nkx2-6, Ints12, Nrep, Ppp1r21,
Polr3f, Cnpy3, Dact2, Cnep1r1, Nudcd2, Hfe, Atat1, Pnpt1, Alas1, Bace2, Ilk, Kifbp, Dlx2, Nelfa, Brinp1, Adat3, Chrna7, Ezh2, Coa6, Dhrs9, Prps2, Kiss1r, Rai14, Hps5, Clasrp,
Msgn1, Efhd2, Abcc3, Slitrk2, Fzd8, Rida, Ostc, Sar1b, Slc66a3, Rtel1, Paip1, Fgf10, Atp5mj, Ano1, Arl8b, Vangl1, Syngr4, Cyp2u1, Lmo3, Mphosph6, Lamtor4, Slc16a12, Hsd17b7, Zfp212, Opn1sw,
Ndufs7, Zfp189, Zfp428, Usp8, Gprasp2, Zng1, Eif4ebp1, Ankrd42, Aox4, Ppp1r3c, Psip1, Cenpm, Podnl1, Oard1, Vstm2l, Mchr1, Rnasek, Kbtbd8, Ell3, Chm, Sdr42e1, Kcnj10, Gp6, Med17, AU018091,
Col22a1, Aagab, Exosc2, Arhgef5, Dusp18, Rhpn1, Myt1l, Odf2l, Dux, Uba6, Jcad, Cox7a1, Eif1b, Dock6, Pex26, Oaf, Mtdh, Phip, Ybx1, Bin2, Mcat, Plppr4, Mtfmt, Nek6, Serinc1,
Slc26a2, Dusp28, Cant1, Rangrf, Ccdc146, Themis, Rnf19a, Mgat1, Cd300lb, Gabra4, Smyd4, Mrm1, Slc25a30, Msh6, Pgp, Ppp2r2d, Adi1, Tarm1, Ptpre, Bach2, Mis18a, 1500011B03Rik, Mrps25, Dgat2, Sack1g,
Ovca2, Mrpl12, Fcmr, Slc25a4, Pals2, Npffr1, Nos1, Stk38, Fam98c, Ncoa4, Prpsap2, Prickle4, Tefm, Rrs1, Rpl23a, Pdcd2, Il7, Ebpl, Cep95, Chrdl2, Septin2, Noxa1, Wdr6, Tc2n, Angptl2,
Fam169b, Abraxas1, Ube2g2, Ssh1, Gm20481, Bcap29, Lin28a, Zfp956, Memo1, Pde11a, Soat1, Slc16a2, Pcgf3, Cerkl, Pnpla2, Rgs1, Vav1, Dcun1d5, Fhl3, Prorsd1, Rhot2, Cox17, Loxl3, Akap1, Katnal1,
Ddx20, Calml3, Mapk11, Ttc39d, Dock10, Lhx1, Rnf19b, Ezr, Eln, Ptpdc1, Pcyox1, Dpm2, Arf5, Srsf10, Tfb1m, Pde7a, Dnajb6, Mxd3, Acot13, Mroh1, Timm10, Ube2m, Chmp4b, Glo1, Tns2,
C1qtnf5, Fgfr1op2, Kcnc2, Neurog3, Ankrd12, Churc1, Tnfrsf23, Defb10, Robo3, Pex13, Sri, Mrfap1, 2310003L06Rik, Gstcd, Wfdc3, Rapgef4, Gpn3, Sdhaf4, Mmgt1, Spc25, Dclre1a, Slc18a3, Tmem71, Cln5, Susd4,
Atp13a4, Ism1, Fchsd2, Grem2, Septin7, Luc7l2, Letm2, Eif2b3, Zc3h6, Mccc2, Col27a1, Unkl, Zfp771, Mrpl57, Sgcd, Gm9955, Myo1e, Cdipt, Phlpp1, Prkaca, Mgll, Apoe, Il17rd, Catsperg2, Selenot,
Tmem8b, Ero1b, Cdk20, Pcnx3, Entrep2, Kif3c, Stk32b, Vdac3, Thumpd3, Arhgef1, Immp1l, D030025P21Rik, Ptpn7, Eeig2, Kcmf1, Ammecr1, Tbl1xr1, Cebpz, Pdzk1, Atp6v0a1, D3Ertd751e, Dusp11, Rassf5, Dnajc7, Or13e8,
Ppp2ca, Trmt10b, Flt3l, Crmp1, Sec16a, Spata6, Ccnh, Rbm39, Trim59, Lsm7, Kpna4, Slc66a1, Odr4, Cpsf2, Gm10718, Spin2c, Ulk2, Tcf19, Tpmt, Batf3, Carnmt1, Dars1, Prss52, Ugt1a9, Slfn8,
Hif1an, BC035044, Neil3, Fosl1, Afg2a, C1qc, Vgll2, Tecta, Lingo2, Pik3cd, Eeig1, Mis12, Mov10l1, Zfp563, Dlgap5, Tep1, Igkv14-111, Igf2bp3, Dnajc2, Rnf40, Ctsa, Cd38, Mgmt, Dtd2, Rsl1d1,
Clstn2, Deaf1, Aldob, Rbbp9, Tmem74b, Fam43a, 4833439L19Rik, Baalc, Dcaf8, Foxh1, Slc27a3, F7, Zfp449, Drosha, Mcfd2, Lingo1, Cfc1, Slc4a8, Cyp2s1, Dhx30, Serpina10, Slc25a32, Adgrg5, Asb6, Elovl1,
Negr1, Chic1, Fbxo6, Ppt2, Ydjc, Mrto4, C1qtnf2, Pgls, Rtn4, Rhd, Ppp1cc, Klc3, Atp5mf, Mep1a, Mpeg1, Ppp6r3, Bms1, F12, Proser1, Nupr1, Arl6ip4, Cyb5r1, Katnal2, H3c2, Scara3,
Glb1l, Mkx, Tmem109, Ccdc80, Gfra3, Alkbh7, Kcnk15, Tnpo3, Gpatch2l, Faiml, Zp3, Rspo1, Rundc1, Phb1, Tnip1, Hal, Hipk4, Plag1, Trp53bp1, Lrrn1, Gucy1a1, Slc27a6, Phf11b, Spg11, Gm2237,
Perp, Plekhb1, Tmem266, Atcay, Gcnt7, Ggta1, Cacna1s, Rgl2, Atp2a2, Ptpru, Dnah5, Ggct, Smarcb1, Megf6, Yeats4, Ppia, Pum2, Ttc17, Golm2, Ticam2, Coq6, Snrpd3, Mmp2, Dbf4, Elovl4,
Saa3, Mrps6, Ptprn2, Pard3, Lat2, Rpl29, Rpl9, Mpp1, Rbbp8nl, Heg1, Asl, Plekhf1, Lpar3, Dnali1, Surf4, Cdc20, Coprs, Osbpl3, Dhtkd1, S100a16, Gm20715, Smdt1, Mrpl11, Exph5, Ccdc69,
Smchd1, Gm20458, Slc27a5, Kcnh3, Rock1, Gar1, Acly, Fer1l4, Tubgcp3, Ooep, Fbxo31, Ndufs6, Smok3a, Eef1b2, Zfp128, Ddx31, H2ac7, Ccr1, Arid5b, Ap2m1, Grpel2, Ighv1-80, Plekha2, Tmem200c, Rassf7,
Sorcs2, Septin5, Eif2ak2, Hibch, Pkig, Col26a1, Lrrc36, Gm5111, 2700049A03Rik, Irak2, Psmc3ip, Sgta, Slc6a13, Cdhr1, Smim1, Wdr86, Ifit1, Psen1, Ppp1r14b, Snx5, Tg, Fut10, Tmem273, Cadm2, Pcp2,
Snip1, Cd180, Barx1, Ifitm6, Kntc1, Ms4a6c, Hmgn1, Caprin1, Ifi27, Oas1g, Ccdc167, Zmat1, Rad51ap2, Tmem97, Hilpda, Reln, Mvd, Gxylt1, Atp13a2, Bin3, Crygn, Naxd, Ighv8-12, H2bc9, Rab7b,
Zfp940, Tmed6, Igkv1-88, Arhgap33, Ankrd13b, Dnajc1, Cyp2j9, Mrpl40, Rspry1, Fyttd1, Rtn4r, Inca1, Lgals4, Zbtb14, Skil, Ssc4d, Mrpl14, Zfyve27, Tac1, Ugt8a, Nt5e, Atp5po, Esyt3, Ambp, Marchf2,
Nudt9, Gpr180, Itgax, Gng11, Thra, Srsf2, Nme3, Kmt5b, Usp54, Rrp36, Ginm1, Gm6871, R3hdml, Gbp8, Bod1, Lta, Mat2b, Gm14412, Kcnb1, Lrrc14, Rnf6, Gm10941, Dennd2b, Hadha, Tsen2,
Jakmip2, Sclt1, Neb, Actl6a, Mtmr6, Hirip3, Tm9sf2, Zfp507, Slc31a1, Tbl1x, Ppm1k, E130116L18Rik, Gnat1, Gbe1, Dhfr, Cd37, Mettl24, Igkv20-101-2, Ppox, Zfp866, Tatdn3, Pet100, Kcnc1, Ypel1, Zfp524,
Mafa, Adamts13, Pyurf, Celf5, Fkbp7, Atad5, Rmdn2, Mfap2, Coro1a, Otulinl, Spink10, Zdhhc16, Ugcg, Pcdhgc3, Lmtk3, Fbxw2, Tfe3, Rbpms2, Clk4, Snhg11, Ndufc1, Klhl28, Aoc3, Acin1, Chchd6,
Casq1, Bmyc, Rps16, Fgfr2, Marcksl1, Hint3, Abca1, Dctn1, Ankrd1, Mgat5, Atp8a2, Ptpn2, Rnase1, Mid2, Cbx7, Nr1d2, Chd8, 3830408C21Rik, Mtco1, Tagln2, Tnnc1, Apool, Pde4d, Dynll2, Pus7l,
Ctnnd2, Grem1, Bglap2, Nfe2l2, 9430015G10Rik, Tm2d1, Alg11, Rps28, Plekho2, Mettl3, Gpr158, Cyp1a1, Zfyve19, Msh4, Rasgrf2, Hsd17b2, Psap, Acss2, Tmem223, Hnrnpd, Slc38a6, Hic2, Pawr, Bend4, Dnajb1,
Srrm4, Sin3a, Snx33, Sgip1, Cc2d1b, Stat3, Gpx8, Kirrel3, Nol3, Ak9, Arpc3, Ccdc17, Nsmce3, Eif4e1b, Zfp182, Dnajb2, Zzz3, Golga2, Kcnj4, Rbm8a, Ccdc25, Dgkk, Cxcl14, Zmynd11, H4c1,
Dph7, Rsrp1, Klhl6, Caml, Spns3, Smc6, Plpp6, Katna1, Cep170, Snn, Naa20, Leng8, Flrt1, Pcdh10, Nras, Cdh20, Topors, Tle4, Glrx, Etfb, Tbc1d31, Lrrc28, Arhgdia, Upf3a, Tcaf2,
Zfp622, Stox2, Nxpe3, Sertm1, Noxo1, Prss36, Tmem167, C2cd3, Slx4ip, Sbk2, Ankrd45, Rpusd3, Txnip, Tmem63b, Cdan1, Ccny, Slc11a2, Nubp2, Hap1, Pinx1, Gnl1, Il12rb1, Gap43, Tspan14, Tmem256,
Ilf2, Pttg1ip, Picalm, Ifi27l2a, Dusp7, Fyn, Ctc1, Tnip2, Kcna4, Gm8206, Tgm1, Rhoj, Eme1, Msc, Tirap, Man1a2, Tgfbr3, Eps8l1, Kcnj3, Stx6, Pla2g2c, Diras1, 1700064H15Rik, Il21r, Lonrf1,
Pex7, Casp7, Ndufaf7, Pcdhac2, Usp32, Trim54, Mocos, Zbtb41, Laptm4a, Rasef, 2900026A02Rik, Taf6l, Kat2b, Ddx39b, Mak, Dnajc15, Oxsm, Pkp4, Rbm26, Nedd1, Fam89a, Herc1, Crlf2, Eif2b2, Gm28038,
Tmem19, Alkbh1, Dnal4, Htr1b, Tctn3, Stk26, Adcyap1r1, Mboat7, Rasgef1b, Cdca4, Prickle3, Nr2f2, Mfsd11, Gm4491, Wnt7a, Eif2ak4, Capn7, Il27ra, Emc10, Apba2, Dgkb, Greb1, Cdc42bpa, Bltp3b, Pak3,
Nudt16l1, Dap3, Rabl6, Pih1d1, Fam3a, Cox10, Crot, Ltbp2, Tfpi2, Hoxb6, Lsm14b, Cntnap1, Kbtbd7, AU015836, Depp1, Tbx15, Efhb, Clk2, Ccnjl, Ptbp1, Mamdc4, Pla2g4e, Lrrc42, Tstd2, Zswim2,
Gm20503, Degs1l, Brd3, Ccdc162, Paqr6, Got2, Kcnt2, Taf15, Sart1, Cyp4f13, Cdk5rap3, Bcl2l14, Rps18-ps6, Prdx4, Mul1, Chrna9, Eps15l1, Arid3a, A830005F24Rik, Dus4l, Rnf32, Nup155, Focad, Gm10308, Ddx11,
Gm20517, Il10ra, H2ax, Ipo9, Tyrp1, Bcl11a, Wdr91, Olah, Ighv1-47, Cend1, Mettl2, Zfp872, Snx14, Tmem151b, Igkv3-7, Trim26, Rraga, Aldh1a2, Prss54, Zfp746, Cfap20dc, Fam171a1, Inafm1, Arl14ep, Gm2a,
Gria3, Amer1, Sst, Cfap61, Pradc1, Spats2l, Mybl2, Cyb561d1, Ankrd39, Itgb7, Dact1, Npr1, Imp3, Spata24, Fads2, Hmgxb3, Gsx1, Slc5a3, Lmln, Nrg2, Chst2, Rassf6, Cep192, Fst, Alkbh2,
Alkal2, Ncam2, Cercam, Naa10, Ccdc160, Slc35f6, Asic3, Asf1b, Prap1, Gbp4, Ogdh, Metap1d, Thada, Sec31b, Rnf112, Epb41l5, Tmem252, Speg, Gosr1, Orc2, Decr2, Gapvd1, Lzic, Exoc3l, Paqr4,
Iffo2, Ppfibp2, Alkal1, Sf3b3, Dapp1, Hcrtr1, Tesmin, Stc2, Fbxo8, Gtf2h1, Bace1, Agmo, Sc5d, Cmklr1, Slc2a1, Zc3h12a, Phf3, Ankrd37, Uqcrq, Pbx4, Ddx4, Ddx27, Timm29, Cpne7, Fkbp8,
Pdcd4, Foxn4, Vps25, Mtmr12, Bop1, Fchsd1, Stk32a, Igkv1-131, Gstp2, Eif2s3x, H3-3a, Tk1, Neurod1, Oxnad1, Sema3a, Jmjd7, Slc35a5, Stra6, Nxph2, Celsr3, Inpp5e, Cybc1, Etfa, Nxpe2, Cdc6,
Ccndbp1, Kcnq4, Sobp, Pnpla8, Mpc1, Epsti1, Brwd1, Ssmem1, Ca10, Banf1, Ltv1, Tfdp1, Drc4, Misp3, Stbd1, Tbc1d2, Dnm1l, Polr3k, Hmcn2, Igkv2-137, Ttc12, Pbrm1, Pitpnm3, Zfp287, Pafah1b1,
Tspan31, Birc2, Elmod3, Rpl15, Pax5, Sult4a1, Tcerg1, Dlgap1, Nell2, Ms4a4d, Kdm3b, Zfp764, Rsrc1, Psd3, Atp4a, Ddb2, Fes, Srarp, Gphn, Zfp46, Thumpd1, Zfp526, Dnajc4, Gcc1, Dcph1,
Polrmt, Otud4, Arhgap35, Gfpt2, Txndc11, Mapda, Spp2, Gm29394, Thop1, Sytl2, Il3ra, Khdrbs2, Mettl14, Sik1, Igkv2-112, Senp5, Atf6, Rcn1, Ddx51, Cacnb1, Mettl21a, Pmm2, Gpr35, Slc17a5, Gata4,
Mcemp1, Nmt1, Amer3, Vpreb3, Trim37, Cul9, Ankrd16, BC029722, Ubr4, Ccnb2, Plekhg5, Pkmyt1, Tank, Setd1a, Ppef2, Myh8, Gabrb3, Zrsr2, Txnl4a, B4galnt3, Rtcb, Ido2, Kat6a, Slc25a36, Eif4ebp2,
Dnajc11, Grip2, Btbd17, Plk3, Slc31a2, Btla, Zfp142, Pacs1, Rex1bd, Klhl8, Myh10, Fpgs, Mpnd, Sell, Eddm13, Rps21, Nck2, Bicdl1, Ndufb6, Entpd1, Rhog, Arl13b, Knop1, Bclaf1, Ylpm1,
Zfp558, Ccdc8, Shc2, Fibp, Ehd3, Calb2, Tut4, Cdk5rap1, Gpld1, Siral2, Usp48, Abhd3, Cracd, Clcn2, Ermp1, Scamp2, Fam110c, Sgsm1, Lyplal1, Ccdc157, Prex2, Etnppl, Apobec2, Atg3, Onecut2,
Ptges3, Pdpn, Asb13, Bcl2l12, Necab2, Gtf2h4, Dhcr24, Harbi1, Dnaaf6, Eras, Slc60a1, Cfl1, Eri2, Sergef, Eps8, Drc3, Ocm, Mrc2, C2cd4c, Fam185a, Tmem217, Zranb1, Polr1a, Rps6, Lama5,
Kcns1, Rbm27, Hdgfl3, Faim, Gdnf, Mkrn1, Errfi1, Paqr7, Fermt1, Ubxn1, Creb3, Nfkb1, Hoxa7, Wdr36, Sprtn, Hexim2, Pdcl3, Pcdhgb5, Trpm2, Uimc1, Vma22, Wwp1, Ptgr2, Cep135, Gm10837,
1700028K03Rik, Tdg, Rtp4, Ccdc86, Mastl, Ift140, Tcerg1l, Gfm1, Senp3, Clk1, Exoc7, Tmem43, Dmrtc2, Ddost, Extl1, Nemp2, Sbf1, Polr1c, Foxd2, Srp14, Mtbp, Pcp4l1, Gng13, Gm3164, Vamp5,
Rora, Psmc5, C1ql4, Slc38a10, Spag7, Osbpl9, Ier5l, Vopp1, Dhrs13, Prcd, Trim41, Hdac1, Pop1, Abca13, Ss18l2, Lhx6, Kif13a, Mtss2, Hspb6, Spindoc, Gm44503, Ct45a, Pabpn1, Itpripl1, Glipr2,
Htra4, Mink1, Bloc1s6, Dvl1, Rhbdl2, Chadl, Btrc, Ldhb, Cog8, Aifm1, Trip12, Lrrc71, Erg, Igkv12-44, Abhd8, Atrip, Prox1, Enoph1, Pfn2, Rpl39, Gpi1, Txk, Abat, Iglon5, Tmem107,
Abhd15, Tha1, Tmem248, Cyb5d1, Gprasp1, Nsf, Stra6l, Mapk9, Gjd2, Paxx, Syt13, Kcnj5, Psat1, Fzd5, Lipe, Rasa1, Csmd2, Tmem185b, Serpinb5, Lsm3, Tmem168, Hmgb3, Sap30l, Ptrh2, Il20rb,
Adgrb2, Sufu, Vav2, Ncbp3, Kdf1, Ppig, Zfp160, Clhc1, Irf9, Ncaph, Aif1, Shkbp1, Rps27, Rcor2, Zfp286, Igkv12-46, Mfge8, Tnfaip1, Steap2, Ttll5, Acaa2, Snapc3, Sgcg, Rps12, Phf11a,
Tssk3, Slc6a21, Tmed5, Stk16, Tsen54, Wdsub1, Fgfbp1, C1qtnf6, Agap3, Gipc3, Rnf185, Bcl6b, Prpf38a, Parn, Oxld1, Scyl3, H2bc22, Ezh1, Sirt3, Nlrc3, Them6, Slc7a6os, Rsf1, Fbxo2, Sdhaf2,
Zfp383, Tppp3, Mblac1, Sh2d2a, Slc68a2, Manea, Tmem243, Gm15446, Yipf4, Dct, Gpatch2, Pomk, F8, Crtc3, Lif, Igfbp3, Cebpb, Nup188, Pi4k2b, Ddit4, Mybpc2, Npas4, Tradd, Nr4a1, Map1b,
Baiap2, Snx2, Tyms, Slc35a1, Ptgds, Inka1, Pnrc2, Bdkrb1, Serpinb9, Psma5, Serpinb12, Rilpl1, Add3, Ngly1, Prrx2, Calcoco1, Tnfsfm13, Etv3, Exosc8, Ccar1, Gata2, Prr33, Dlst, Dnase1l1, Pgam2,
Nckap5, Rab35, Elfn2, Prr5l, Cnih2, Foxj2, Supt5, Rprd1b, Mal, Oprd1, C2, Rsph3b, Hlf, Phf24, Add2, Wif1, Lysmd1, Gpbp1, Proc, Clta, Tfr2, Btn1a1, Mx1, Igkv19-93, Sephs1,
Ccn3, Dhrs7b, Orc3, Mdh2, Gtse1, Bmpr1a, Megf8, Rpsa, Spata46, Vma21, Tspan5, Ctbp1, Gatad2a, Amigo3, Atox1, Ints2, Supt20, Zswim5, Rnf113a2, Bcl2, Fbxo15, Ppp5c, Cotl1, Them4, Slc15a5,
Marchf6, Prelp, Lemd2, Zbed4, Tbx19, Sh3d19, Tmem178, Fbxo32, Pdzrn4, Coa3, Zmynd19, Tbrg1, Akain1, Tyrobp, Cndp2, Idh3b, Eif3a, Ssc5d, Hykk, Dcdc2a, Krt8, Asb4, Cby1, Ghr, Idh3g,
Ccnl2, Lsm2, Dynlrb1, Cpsf7, Rps11, Shroom2, Lmf1, Ifit1bl2, Tnfsf4, Fam171a2, Qtgal, Uhmk1, Tspyl3, Dach1, Mcf2, Cnnm2, Tmem50a, Mc3r, Atp6v0b, Mios, Il16, Lbx1, Stx1a, Psmb8, Hoxb5,
Gm3646, Zfp830, Ss18, Flrt3, Ccdc141, Acp5, Agfg2, Hax1, Agk, Ptpn12, Btk, Osgepl1, Mad2l1, Msantd3, Cldn19, Ppp2cb, Hrh1, Sf3b1, Mpdu1, Arhgap45, D7Ertd443e, Atm, Ropn1l, Hjurp, Taf4b,
Ddx54, Zfp384, Gria4, Ndufa8, Bpnt1, Cetn2, Trim13, Olfm3, Vsir, Mrpl4, Mrpl24, Cenpf, Spryd7, Ankrd9, Catip, Insr, Zfp938, Lrrn3, Tbc1d15, Casp9, Sertad2, Alg3, Ndrg4, Fam3c, Ccng1,
Lnpk, Ehhadh, Tut1, LTO1, Ccz1, Fam50a, Crebl2, Scnn1a, Stxbp5, Pwwp2b, Foxk1, Rfk, Rasl10b, Clps, Slc2a3, Inpp5k, Kcnu1, Fabp7, Msx2, Nap1l3, Dhrs3, Mpv17, Ifitm3, Ash1l, Cd164l2,
Fut1, 5730596B20Rik, Trps1, Mst1, Ube2l3, Tulp1, Hmx3, Uqcc5, A730061H03Rik, Rell2, Nxnl1, Sema7a, Traj37, Sdc2, Bcl9, Cfap119, Upp2, Vcan, Col12a1, Ddx49, Pih1d2, Nusap1, Specc1l, Lrrc34, Krtdap,
Oc90, Mapk13, Mtus1, Prpf3, Cacna1a, Fa2h, Gpr21, Hpdl, H2bc21, Usp53, Cenpq, Rbbp4, Chchd1, Rnf166, Wdr46, Txn2, H2-Q4, Daglb, Sf3b6, Gm42791, Fhit, Zmpste24, Diaph2, Psmb10, Riox2,
Elp2, Ankrd13d, Hadh, Stim1, Btbd9, Lypd4, Ssbp2, Prss38, Wdr5, Lrat, Alg6, Sltm, Tmem165, Itch, Mgrn1, Tmem87b, Cstdc6, Cnih1, Tjp2, Crabp1, Cd244a, Actn4, Atp2b1, Serf1, Polm,
Rsad2, Gm21836, H1f8, Pdzd7, Gsdmd, Cited1, Lrrd1, Trpv4, Fam170a, Opa3, Gm10306, Pcnt, Ssb, Rnls, Dock11, Kcna2, Nid2, Heatr6, Opa1, Snx7, Htra1, 6430548M08Rik, Npy2r, Zfp1007, Mrap,
S100a1, Hook3, Kdm1b, Eml2, Slc39a7, H2-K1, Rnaseh2c, Sgk2, Azi2, Rab33a, Abcc2, Zfp605, Pnma8a, Ikbke, Spr, Tenm3, Arfgap3, Blzf1, Cox5b-ps, Timm8b, Ftsj1, Cryba1, Insm1, Resf1, Arhgap28,
Slc9b1, Ski, Bcas3, Slc49a4, Tsc22d4, Capn5, Mlc1, Cntrl, Tpi1, Snx27, Vgll4, Pxn, Ccr10, Pcsk7, Chd6, Top3b, Chd3, St6galnac4, Nkain4, Ahi1, Dusp3, Grm2, Taf1b, Gpatch4, Hspa14,
Arhgap20, Lsm14a, Nt5dc1, Kcne5, Plscr5, Cdh19, Rhob, Arhgef17, Psmb6, Akr1cl, Zfp729a, Rpf2, Lcp2, Purb, Nenf, Dipk1c, Pkd1l2, Edar, Trp53i13, Ssr2, Dhrs1, Hapln3, Isg15, Gscdt, Mettl23,
Ablim3, Rfx6, Ywhaq, Kcnk3, Fgf2, Mb21d2, Wdr89, Poglut2, Ctsh, Nap1l5, Rnf103, Pde7b, Cfap44, Mlph, P2ry14, Lrp3, Idh3a, Sesn1, Gcnt1, Arg2, Gcat, Nphp1, Kcnk2, Itfg2, Vmn1r77,
Runx2, Pou2f1, Nif3l1, Wfdc2, Mafk, Tmem141, Ndufa12, Tle1, Socs1, Wdr38, Letmd1, Pkp2, 4930523C07Rik, Rbbp5, Fam161b, Ccdc192, Tmeff1, Acta1, Slc6a9, Srrm2, Ubqln2, Csnk1g1, Wnk1, Nxf1, Slc35g2,
Gng7, Higd1a, Zfp871, Gpr27, Smpdl3b, Hmga1, Adgrl4, Zpbp, Dnajb9, Crxos, Rapgef2, Ppp1r7, L3hypdh, Dag1, Pkn3, Osbpl2, Bmf, Mixl1, Nceh1, Foxm1, Btnl9, Il17c, Mfsd6, Washc2, Rims3,
Prim1, Rgl1, Dnah7a, Rnaseh2a, Cadm4, Zfp879, Tmcc2, Emp2, Slc9a1, Mrm2, Ccl21c, Ark2n, Trpc4ap, Fam186b, Ubqln1, Polr2a, Lrp8, Cnga2, Zwilch, Cd248, Zfyve16, Tspan13, Zdhhc8, Echs1, F10,
Noa1, Slc35f2, Sez6, Lrmda, Cirbp, Arhgap36, Pex19, Sf3a1, Adamts8, Vmn2r24, Cfap298, Mapk1ip1, Nkiras1, Rps23rg1, Rassf4, Pmp22, Rreb1, Ndufaf6, Gemin7, Kat14, Tmod2, Tnfrsf22, Mtif2, Igf1r, Gtpbp6,
Prpf4, Ffar4, Lpar4, A130057D12Rik, Gfra4, Frg1, Asxl3, Elavl2, Dact3, Myo18a, G6pc3, Cdkn2d, Gsta2, Nmnat3, Serinc4, Mbd5, Cks2, Szrd1, Fam163b, Clec2d, Cd320, Phactr3, Tent4a, Tnfsf8, Fgf18,
Eri3, Fcgr2b, Ak2, Bud23, Eri1, Tecpr2, Med22, Fan1, Spag9, Tmem158, Donson, Smad5, Vcf1, Tmcc3, Gadd45b, Zfp146, Khnyn, Upf1, Cul4b, Gtpbp10, Ctxnd2, Pik3c3, Aanat, Cyp27a1, Acvr2b,
Rgs12, Brms1, Impdh2, Nsmf, Tmco2, Hsd17b11, Lss, Rpl12, Cabp1, Gm11175, Rab36, Thap2, Ccdc122, Sptb, Vipr1, Cmtm2a, Lrp4, Dcakd, Tmed7, Tlr12, Ap1m1, Ddit3, Smim12, Mgat2, Mlip,
Poldip2, Pdha1, Fev, Fads1, Agpat4, Tes, Tmem100, Akap8l, Smim17, Arid3c, Timmdc1, Rbm19, Slc41a3, Sh3gl2, Tbc1d22a, Ube2q2, Ccdc170, Prr7, Agl, Malt1, Rab32, Plxnb3, Ppp1r36, Cdc14b, Trir,
Il34, Dkk3, Sestd1, Aldh5a1, Dut, Itpkc, Amacr, Socs3, Asb15, Zfp710, Esrra, Cyp51, Ptprj, Vps26b, Zfp865, Glra3, Prr14, Kcnmb1, Capn12, Cc2d2a, Vps39, Gmnn, Zfp553, Chmp3, Rwdd2b,
Elmo1, Pomgnt2, Rbm11, Trim24, Dhcr7, Piwil1, Gbp11, Tmem39a, Gopc, Acbd5, Myg1, Wdr49, Ythdf2, Osgin1, Zfp369, Adgrb1, Lrrc40, Fdps, S100a13, Hnrnpa1, Shd, Akr1b10, Tm2d3, Tex50, B3gnt5,
Apobr, Adprh, Gtf2h2, Rab40b, Oit3, Junb, Cdc25c, Lime1, Emp3, Cox8b, Fth1, Oma1, Tmem106a, Pycr2, Xtbd1, Csgalnact2, Prkra, Ank, Tmem127, Rbm4, Pdk4, Cenpv, Trip6, Ndufa13, Usp38,
Tmem237, Ppp1r3g, Cda, Ppp1r14a, Triap1, Wbp1, Pdia3, Cdca7l, Bcam, Tspoap1, Sphkap, Pbdc1, Ncln, Gjc2, Itga2, Itgb4, Vrk3, Kif1b, Mxd1, Myog, Rrp12, Rph3al, Syk, Hnrnpf, Gm28041,
Snai2, Mff, Shc3, Zfand3, Hepacam2, Hk2, Top3a, Bud13, Tie1, Pik3r4, Zfp318, Atad2b, Mycl, Pitpnc1, Rnf222, Sf3b4, Ppp1r12a, Il12rb2, Pramel12, Rere, Iqcc, Slain1, Pdlim7, Zmat3, Cdh6,
Fem1al, Zfp763, Mrpl23, Ppil2, Mlkl, Aplnr, Fancg, Apbb1ip, Rbfa, Gins1, Pex12, Maneal, Pgap6, Itln1, Slc41a1, Hvcn1, Sult2a4, Slc13a2, Cbln1, Ehd1, Wfdc21, Luzp1, Lrrtm1, Cldn22, Tra2a,
Otub1, Zbtb25, Atp2c1, Apela, Enpp1, Cisd1, Slc46a3, Ate1, Guk1, Ndc1, Mttp, Med12l, Ror1, Bag6, Cops5, Zbtb47, Pcnx1, Gm10642, Pik3r2, Traf3, Nup210, Gm10644, Fetub, Cplx2, A330017A19Rik,
Ppm1e, Zfand1, Bbs5, Zfp512b, Mfap4, Prpf31, Zfp322a, Trav18, Stard8, Slc38a8, Tasor2, Map2k7, Ube2d2a, Sccpdh, Ascc3, Fbxl19, Susd6, Alyreffm1, Adck1, Ss18l1, Limd2, Slc7a5, Hhla1, Vcam1, Thoc7,
Emx2, Cald1, Wnt10b, Gm9978, Epha6, Mast1, Zfp472, Myo9a, Ganc, Brdt, Snrk, Map3k9, Fut9, Helb, Mipol1, Stxbp3, Rsbn1l, Kri1, Cryab, Pde10a, Zfp13, Defb30, Slc25a43, Zmym2, Ptch2,
Chpt1, Trim28, Cd300c, Zfp943, Vegfb, Yipf6, Dcaf7, Rpp21, Prx, Leo1, Mrpl1, Bbs7, Syt9, Tdrd12, Nop10, Rpl17, Nudt1, Bad, Pdss2, Mrps10, BC049762, Glra1, Rras, Cdh11, Ifi30,
Zfp985, Scarb2, Ccdc158, Trappc5, Drd5, Gpr37, Itpk1, Dcbld1, Cd4, Xrcc6, Klhl10, Skap1, Icam2, Gm14403, Csk, Hmx2, Twnk, Rprd1a, Cntnap5c, Fbxw11, Pank2, 6430550D23Rik, Spock1, Nlrx1, Copb2,
Lcn6, Heatr5b, Dao, Mapk8ip1, Taf12, Igkv6-20, Rom1, Kcnj8, Avl9, Slc38a3, Bco1, Klhl4, Tmem47, Traj26, Hk1, Trf, Fbxo17, Akap11, Fkbp6, Cspg4, Rad23b, Stx18, Pcdh15, Engase, Krabd3,
Zfp882, Tspan11, Pah, Slc35b3, Sectm1b, Cd28, Kidins220, Tiam1, Rangap1, Gem, Ndufv2, L1cam, Rac2, Senp2, Dnaja4, Stx4a, Cxcr4, Mrps26, Cib2, Rem2, Ccp110, Gm10392, Lmo4, Arsi, Trib1,
Ralgps2, Stn1, Dmxl2, Erh, Oxct1, Tmem123, Arhgef39, Timm44, Odf2, Mphosph9, Stxbp6, Anapc1, Gucd1, Zfp575, Hpse2, Tmprss12, Cox7a2, Psma4, Rpe, Iscu, Pold3, Tmem268, Gm9925, Gm10720, Dlgap4,
Inip, St6galnac2, Arid3b, Elof1, Triobp, Actr3b, Mtm1, Gm27029, Cfap144, Lrtm3, Sars2, Fbxo45, Kdg4, Ubl5, Bptf, Git2, Efna3, Bmp2k, Ly6g6f, Tm6sf1, Fbxo42, Ulk3, Scrn2, Tbc1d10b, Mrm3,
Cacfd1, Cdk10, P2ry1, Tmem82, Pithd1, Rnf207, Spata22, Polr3h, Lpcat1, Cd200r4, Mlf2, Tsfm, Fubp3, Gm11011, Tmem143, Oas2, Dnaja1, Zbtb35, Igkv10-96, Zfp467, Saraf, Dnah17, Agbl5, Golm1, Bclaf3,
Mvp, Lins1, Smad2, Grk4, Rnf10, Wnt7b, Isg20, Gprc5c, Fam131c, Ppp1r11, Gm5444, Psmc3, Pmpca, Nfyc, Gmppb, Golt1b, Rap1gap, Lefty1, Mical3, Pepd, Rgs6, Hdhd5, Yif1b, Glud1, Pcyt2,
Hdc, Catspere2, Efcab6, Syn2, Hgs, Heatr5a, Tatdn2, Tab2, Rnps1, Abcc5, Map2k4, Tmem183a, Arhgap18, 1700109H08Rik, Cpsf4l, Kif5c, Adgra2, Pacrg, Smarcad1, Cyp39a1, Igsf8, Emc3, Ing2, Nagpa, Tmem26,
Med19, Zcwpw1, Bche, Gsr, Morc2b, Morf4l2, Cit, Adcy7, Cdadc1, Med25, Sgms1, Rnf208, Flacc1, Prm2, Serf2, Slc50a1, Trim66, Katnbl1, Pts, Snx9, Commd1, Zfand2a, H2bc12, Wdr77, Cnot9,
Nipal1, Mmd, Pds5b, Rfx1, Rab5b, Gng14, Atp8b4, Prrg4, Olig3, Zbtb3, Edil3, Fbxl13, Rps2, Zfc3h1, Abca7, Foxf2, Tprn, Ms4a3, Chp1, Pus7, Rasgrp4, Zbtb24, Flot1, Gm14137, Clpb,
Tmt1b, Tmem265, Uqcc3, Slc25a38, Taf6, Cimip2b, Lrr1, Ankrd24, Pde4a, Psme3, Cldn5, Nup153, Macrod1, Sox15, Polr2m, Rad51c, Zc3h12b, Hipk1, Hecw2, Adcy4, Kirrel2, Syt7, Col5a1, Zfp27, Tapt1,
Cd3g, A4galt, Trappc11, Svop, Hgh1, Pgbd5, Angel2, Prorp, Uqcrfs1, Cep78, Gstp1, Mapkap1, Pou6f1, Trappc8, Anln, Iqce, Ndufb7, Samd11, Gpr174, Pfkp, Gfpt1, Setd2, Mast2, Man1c1, Inhbc,
Rtraf, Aasdhppt, Spock2, Pla2g6, Ing4, Pwp2, Serpinb1a, Plcb3, Or5ak20, Sec14l2, Ing1, Dhodh, Frzb, Kctd21, Iffo1, Bcs1l, Pigr, Pthlh, Lcmt2, Cdc42se2, Plod2, Slc38a12, Sik2, G6pdx, Atad1,
Pigv, Aspscr1, Exosc5, Fam20b, Fyco1, Qrsl1, Dock9, Nfu1, Dcdc2b, Kif19a, Slfn3, Nadk, Relb, Nbeal1, Trappc14, Mx2, Mier3, Snx16, Slc5a6, Myo1h, Elapor1, Sox17, Ttc22, Ms4a2, Nkain1,
Caps2, Ebi3, Carinh, Hikeshi, Wnt11, Anp32e, Mtfr1l, Tmem150c, Pla2g2d, Dhx38, Mettl26, Smtn, Dnph1, Tmem81, Tmem52, Icosl, Ccdc120, Ift25, Ddx18, Kmt2d, Anxa2, Dmrtb1, Tmppe, Izumo4, Or2t47,
Spon2, Nlrp10, Adam28, Gm16253, Mterf3, Haus4, Ccer2, Galnt18, Ech1, Brox, Igkv6-15, Srp72, Mmp16, Wtip, Shmt2, Tbkbp1, Mgat4a, Cadps, Preb, Rnf168, Tmc4, Trib2, Cxcl10, Siva1, Atp5pb,
Synj2, Cfap100, Zfp868, Sptssb, Tysnd1, Mmp21, Lgmn, Ccdc32, Csf2rb2, F2rl2, Prrt3, Zcrb1, Ca12, Cfap97d2, Gpr183, 4933415A04Rik, Vldlr, Cuedc1, Mal2, Gale, Dgkg, Zfp282, H2-T3, Depdc1b, Poc1b,
Mlana, Plpbp, Ecpas, Fmr1, Nup205, Farsb, Tkt, Esrrb, Zfp598, Eif3e, Ufc1, Sema4b, Jag1, Folr1, Necab1, C130050O18Rik, Wbp4, Ebna1bp2, Slc25a44, B3galt4, Cenpc1, Lars2, Cplane2, Clic1, Aph1a,
Tspear, Zfp57, Mrpl45, Trap1a, 4930518I15Rik, Eif4e3, Ca7, Ift172, Nop2, Liat1, Etnk1, Slc35d1, Rmi1, Ext2, Mybph, Gskip, BC024139, Fcgr3, Exosc10, Gm266, Slc26a9, Ano7, Gigyf2, Zdhhc17, Pnrc1,
Clptm1l, Bahcc1, Nup54, Snx17, Psmf1, Zfp652, Cct2, Zfp446, Sipa1l1, Syt8, Atl1, Prmt6, Adam12, Iqub, Bbs12, Gm8369, Trappc2b, Nsmce4a, Egfem1, Hcrtr2, Slc44a3, Gm20521, Med29, Prmt2, Egln2,
Rnf135, Myh9, Slc17a3, Cntn6, Zfp874b, Vmn2r19, Hprt1, Zcchc4, Brd7, Sp2, Pla2g12b, Rbm15b, Zfp1008, Tmem200a, Gm12117, Twf2, Vps37c, Bdkrb2, Pds5a, Gm6133, Ormdl2, Uxs1, Dnah10, Usp34, Fsip2,
Glrx5, Cacng6, Hacd1, Oxct2a, Mrpl38, Neurl4, Pdyn, Mllt6, Sytl1, Taar2, Gabrp, Macir, Erich6, Edn1, Tcf4, Lsamp, Kdm4a, Zfp275, Lrrc8c, Saysd1, 4931422A03Rik, Gpr161, Golga3, Psmd11, Dlg4,
Dtnb, Cyb5a, Atraid, Bmp6, Ube2ql1, Mppe1, Prxl2b, Arvcf, Odad2, Capstert, Cldn34c1, Gfm2, Igkv11-125, Fen1, Shank3, Commd9, Chchd7, Suv39h2, Ccin, Rsph1, Pigf, Pax6, Ephx3, Smurf2, Krt16

Transcription factor: Tcf3 (transcription factor 3)
